Organism: Homo sapiens
Source: Harmonizome dataset Pathway Commons Protein-Protein Interactions
Set type: interacting protein
Association: protein-protein associations from low-throughput or high-throughput protein-protein interaction data
Measurement: association by data aggregation

Genes (14):
EID3, MAGEA1, MAGEF1, NSMCE2, NSMCE3, NSMCE4A, PJA1, RAD18, SMC5, SMC6, SUMO2, TUFT1, UBC, UBE2D2

Gene list: NSMCE1
non-SMC element 1 homolog (S. cerevisiae).  (NCBI Entrez Gene Database, 197370)
Link: http://www.ncbi.nlm.nih.gov/gene/197370
